Organism: Homo sapiens
Source: Enrichr library Jensen TISSUES
Set type: genes or proteins expressed in a tissue or cell type
Resource: http://tissues.jensenlab.org/

Genes (12):
- YME1L1 (YME1 like 1 ATPase)
- MTX1 (metaxin 1)
- SENP8 (SUMO peptidase family member, NEDD8 specific)
- TPRG1L (tumor protein p63 regulated 1 like)
- HSPA4 (heat shock protein family A (Hsp70) member 4)
- PRSS57 (serine protease 57)
- AIRE (autoimmune regulator)
- DSCAM-AS1 (DSCAM antisense RNA 1)
- SH2D3A (SH2 domain containing 3A)
- ZFP91 (ZFP91 zinc finger protein, atypical E3 ubiquitin ligase)
- PRSS16 (serine protease 16)
- AHCY (adenosylhomocysteinase)

Set: Aedesalbopictus
